# regulation of signaling

Organism: Arabidopsis thaliana
Source: Gene Ontology annotations
Aspect: biological process
Further genes annotated only to more specific terms: 497
Evidence codes: IBA biological aspect of ancestor

Any process that modulates the frequency, rate or extent of a signaling process.

Genes annotated directly: involved in, IBA (12):
- AT1G25320 (Leucine-rich repeat protein kinase family protein)
- AT1G66830 (Leucine-rich repeat protein kinase family protein)
- AT1G67510 (Leucine-rich repeat protein kinase family protein)
- AT2G01210 (Leucine-rich repeat protein kinase family protein)
- AT2G23300 (Leucine-rich repeat protein kinase family protein)
- AT2G24130 (Leucine-rich receptor-like protein kinase family protein)
- AT2G42290 (Leucine-rich repeat protein kinase family protein)
- AT3G47110 (Leucine-rich repeat protein kinase family protein)
- AT3G47570 (Leucine-rich repeat protein kinase family protein)
- AT3G57830 (Leucine-rich repeat protein kinase family protein)
- AT4G37250 (Leucine-rich repeat protein kinase family protein)
- RLK

Identifier: GO:0023051
Parent terms: is a regulation of biological process
Regulates: regulates signaling
Child terms with annotated genes: regulation of signal transduction (493); positive regulation of signaling (104); negative regulation of signaling (134); regulation of trichome patterning (7)
